Organism: Homo sapiens
Source: Enrichr library Elsevier Pathway Collection
Set type: genes taking part in a curated pathway
Resource: http://www.transgene.ru/disease-pathways/

Genes (17):
BDNF BRAF CREB1 GRIN1 GRIN2A GRIN2B GRIN2C GRIN3A GRIN3B HRAS MAP2K1 MAP2K2 MAPK1 MAPK3 PLA2G4A RAP1A RASGRP1

Set: NMDA Receptors -> Ca2+/CREB Activation/PGE2 Synthesis
